# cardiac conduction (GO:0061337)

Organism: Rattus norvegicus
Source: miEAA, GO Annotations indirect mature

microRNAs (2):
rno-miR-1-3p rno-miR-7a-5p
